Organism: Mus musculus
Source: Mouse Genome Informatics, Mammalian Phenotype annotations of single-gene genotypes

Genes whose perturbation gives this phenotype (5):
- C1galt1 (core 1 synthase, glycoprotein-N-acetylgalactosamine 3-beta-galactosyltransferase, 1): C1galt1<tm1.2Rpmc>/C1galt1<tm1.2Rpmc> PMID:17374637
- Ubb (ubiquitin B): Ubb<tm1Rrk>/Ubb<tm1Rrk> PMID:18070917
- Zp1: Zp1<tm1Dean>/Zp1<tm1Dean> PMID:10433913
- Zp2: Zp2<tm1Dean>/Zp2<tm1Dean> PMID:11245577
- Zp3: Zp3<tm1Pmw>/Zp3<+> PMID:9107049

Phenotype: thin zona pellucida
reduced thickness of the solid transparent outer membrane that surrounds the developing ovum and embryo prior to implantation
Identifier: MP:0009375
Parent terms: is a abnormal zona pellucida morphology
